tRNA (guanine(6)-N2)-methyltransferase activity
Bos taurus, Gene Ontology annotations

Catalysis of the reaction: guanosine(6) in tRNA + S-adenosyl-L-methionine = H+ + N(2)-methylguanosine(6) in tRNA + S-adenosyl-L-homocysteine.

Identifier: GO:0160117
Synonyms: m(2)G6 methyltransferase; methyltransferase Trm14
Parent terms: is a N-methyltransferase activity; is a tRNA (guanine) methyltransferase activity
Aspect: molecular function
Evidence codes: IEA electronic annotation; ISS sequence or structural similarity

Genes annotated directly (1):
- THUMPD3 (THUMP domain containing 3): enables, IEA; ISS
